Organism: Homo sapiens
Source: Harmonizome dataset Pathway Commons Protein-Protein Interactions
Set type: interacting protein
Association: protein-protein associations from low-throughput or high-throughput protein-protein interaction data
Measurement: association by data aggregation

Genes (2):
- BAG3 (BAG cochaperone 3)
- E2F4 (E2F transcription factor 4)

Gene list: SOAT2
sterol O-acyltransferase 2. Summary:This gene is a member of a small family of acyl coenzyme A:cholesterol acyltransferases. The gene encodes a membrane-bound enzyme localized in the endoplasmic reticulum that produces intracellular cholesterol esters from long-chain fatty acyl CoA and cholesterol. The cholesterol esters are then stored as cytoplasmic lipid droplets inside the cell. The enzyme is implicated in cholesterol absorption in the intestine and in the assembly and secretion of apolipoprotein B-containing lipoproteins such as very low density lipoprotein (VLDL). Several alternatively spliced transcript variants of this gene have been described, but their full-length nature is not known. [provided by RefSeq, Jul 2008] (NCBI Entrez Gene Database, 8435)
Link: http://www.ncbi.nlm.nih.gov/gene/8435
